Organism: Homo sapiens
Source: Gene Ontology annotations
Aspect: biological process
Evidence codes: IBA biological aspect of ancestor; IDA direct assay; IEA electronic annotation; IMP mutant phenotype

Genes annotated directly (22):
- AKT1 (AKT serine/threonine kinase 1): involved in, IDA PMID:31204173
- CCP110 (centriolar coiled-coil protein 110): involved in, IMP PMID:17719545; IMP PMID:30375385; IEA
- CDK10 (cyclin dependent kinase 10): involved in, IMP PMID:27104747
- CEP128 (centrosomal protein 128): involved in, IMP PMID:29514088
- CEP97 (centrosomal protein 97): involved in, IMP PMID:17719545; IMP PMID:30375385; IBA; IEA
- EVI5L (ecotropic viral integration site 5 like): involved in, IMP PMID:17646400
- GDI2 (GDP dissociation inhibitor 2): involved in, IMP PMID:25860027
- KIF24 (kinesin family member 24): involved in, IMP PMID:30375385
- LIMA1 (LIM domain and actin binding 1): involved in, IMP PMID:32496561
- LIMK2 (LIM domain kinase 2): involved in, IMP PMID:25849865
- LPAR1 (lysophosphatidic acid receptor 1): involved in, IDA PMID:31204173
- LUZP1 (leucine zipper protein 1): involved in, IMP PMID:32496561; IEA
- MARCHF7 (membrane associated ring-CH-type finger 7): involved in, IDA PMID:25552655
- MPHOSPH9 (M-phase phosphoprotein 9): involved in, IMP PMID:30375385
- ODF2L (outer dense fiber of sperm tails 2 like): involved in, IDA PMID:28775150; IBA
- TBC1D30 (TBC1 domain family member 30): involved in, IMP PMID:17646400
- TBC1D7 (TBC1 domain family member 7): involved in, IMP PMID:17646400
- TCHP (trichoplein keratin filament binding): involved in, IMP PMID:25270598
- TESK1 (testis associated actin remodelling kinase 1): involved in, IMP PMID:25849865
- TRIM32 (tripartite motif containing 32): involved in, IDA PMID:28498859
- WDR44 (WD repeat domain 44): involved in, IMP PMID:31204173
- YAP1 (Yes1 associated transcriptional regulator): involved in, IMP PMID:25849865

Further genes annotated to more specific terms (4):
- KATNIP (katanin interacting protein)
- LRRK2 (leucine rich repeat kinase 2)
- MAP4 (microtubule associated protein 4)
- RAB10 (RAB10, member RAS oncogene family)

GO term: negative regulation of cilium assembly
Any process that stops, prevents or reduces the frequency, rate or extent of cilium assembly.
Identifier: GO:1902018
Synonyms: down regulation of ciliogenesis; down regulation of cilium assembly; down-regulation of ciliogenesis; down-regulation of cilium assembly; downregulation of ciliogenesis; downregulation of cilium assembly
Parent terms: is a negative regulation of plasma membrane bounded cell projection assembly; is a regulation of cilium assembly; is a negative regulation of organelle assembly
Regulates: negatively regulates cilium assembly
Child terms with annotated genes: negative regulation of non-motile cilium assembly (1); negative regulation of motile cilium assembly (3)
